Gene set: Multicentric osteolysis-nodulosis-arthropathy spectrum ORPHA:371428
Species: Homo sapiens
Database: Enrichr library Orphanet Augmented 2021
Set type: genes associated with a disease
Resource: http://www.orphadata.org/

Genes (100):
- ADAMTS12 (ADAM metallopeptidase with thrombospondin type 1 motif 12)
- ADAMTSL1 (ADAMTS like 1)
- ANGPTL2 (angiopoietin like 2)
- ANTXR1 (ANTXR cell adhesion molecule 1)
- ARHGAP23 (Rho GTPase activating protein 23)
- ARSI (arylsulfatase family member I)
- BGN (biglycan)
- BMP1 (bone morphogenetic protein 1)
- C1QTNF5 (C1q and TNF related 5)
- CAVIN1 (caveolae associated protein 1)
- CAVIN3 (caveolae associated protein 3)
- CCN1 (cellular communication network factor 1)
- CCN2 (cellular communication network factor 2)
- CCN4 (cellular communication network factor 4)
- CD276 (CD276 molecule)
- CDC42EP5 (CDC42 effector protein 5)
- CDH11 (cadherin 11)
- COL12A1 (collagen type XII alpha 1 chain)
- COL16A1 (collagen type XVI alpha 1 chain)
- COL1A1 (collagen type I alpha 1 chain)
- COL1A2 (collagen type I alpha 2 chain)
- COL3A1 (collagen type III alpha 1 chain)
- COL4A1 (collagen type IV alpha 1 chain)
- COL4A2 (collagen type IV alpha 2 chain)
- COL5A1 (collagen type V alpha 1 chain)
- COL5A2 (collagen type V alpha 2 chain)
- COL6A1 (collagen type VI alpha 1 chain)
- CSPG4 (chondroitin sulfate proteoglycan 4)
- DENND2B (DENN domain containing 2B)
- DKK3 (dickkopf Wnt signaling pathway inhibitor 3)
- DPYSL3 (dihydropyrimidinase like 3)
- ECM1 (extracellular matrix protein 1)
- EFEMP2 (EGF-like fibulin extracellular matrix protein 2)
- EHD2 (EH domain containing 2)
- EMILIN1 (elastin microfibril interfacer 1)
- EMP1 (epithelial membrane protein 1)
- FAM114A1 (family with sequence similarity 114 member A1)
- FAM20C (FAM20C golgi associated secretory pathway kinase)
- FAP (fibroblast activation protein alpha)
- FBN1 (fibrillin 1)
- FBXL7 (F-box and leucine rich repeat protein 7)
- FKBP9 (FKBP prolyl isomerase 9)
- FLNC (filamin C)
- FN1 (fibronectin 1)
- FRMD6 (FERM domain containing 6)
- FST (follistatin)
- FSTL1 (follistatin like 1)
- GAS6 (growth arrest specific 6)
- GJA1 (gap junction protein alpha 1)
- GNG12 (G protein subunit gamma 12)
- HSPG2 (heparan sulfate proteoglycan 2)
- HTRA1 (HtrA serine peptidase 1)
- HTRA3 (HtrA serine peptidase 3)
- ISLR (immunoglobulin superfamily containing leucine rich repeat)
- KIRREL1 (kirre like nephrin family adhesion molecule 1)
- LAMB1 (laminin subunit beta 1)
- LAMB2 (laminin subunit beta 2)
- LAMC1 (laminin subunit gamma 1)
- LHFPL6 (LHFPL tetraspan subfamily member 6)
- LOX (lysyl oxidase)
- LTBP2 (latent transforming growth factor beta binding protein 2)
- LUM (lumican)
- MEDAG (mesenteric estrogen dependent adipogenesis)
- MFAP2 (microfibril associated protein 2)
- MFAP4 (microfibril associated protein 4)
- MMP14 (matrix metallopeptidase 14)
- MMP2 (matrix metallopeptidase 2)
- MRC2 (mannose receptor C-type 2)
- MRGPRF (MAS related GPR family member F)
- MXRA5 (matrix remodeling associated 5)
- NID1 (nidogen 1)
- NRP2 (neuropilin 2)
- OLFML2B (olfactomedin like 2B)
- OLFML3 (olfactomedin like 3)
- PCDH18 (protocadherin 18)
- PCDHGB7 (protocadherin gamma subfamily B, 7)
- PCDHGC3 (protocadherin gamma subfamily C, 3)
- PDLIM4 (PDZ and LIM domain 4)
- PHLDB1 (pleckstrin homology like domain family B member 1)
- PLAT (plasminogen activator, tissue type)
- PLAU (plasminogen activator, urokinase)
- POSTN (periostin)
- PRRX1 (paired related homeobox 1)
- PXDC1 (PX domain containing 1)
- RHBDF1 (rhomboid 5 homolog 1)
- RND3 (Rho family GTPase 3)
- SERPINE1 (serpin family E member 1)
- SERPINH1 (serpin family H member 1)
- SFRP1 (secreted frizzled related protein 1)
- SH3PXD2B (SH3 and PX domains 2B)
- SNAI2 (snail family transcriptional repressor 2)
- SPARC (secreted protein acidic and cysteine rich)
- SRPX (sushi repeat containing protein X-linked)
- SRPX2 (sushi repeat containing protein X-linked 2)
- SYDE1 (synapse defective Rho GTPase activating protein 1)
- THBS2 (thrombospondin 2)
- THY1 (Thy-1 cell surface antigen)
- TIMP3 (TIMP metallopeptidase inhibitor 3)
- TNC (tenascin C)
- TPM2 (tropomyosin 2)
